cleavage apparatus septin structure
Aspergillus nidulans FGSC A4, Gene Ontology annotations

Any of a series of structures composed of septins and septin-associated proteins localized to the cleavage plane which are involved in cytokinesis.

Identifier: GO:0032161
Parent terms: is a cellular anatomical structure; part of cell cortex; part of cell division site; part of septin cytoskeleton
Child terms with annotated genes: cellular bud neck septin ring (1); cellular bud neck septin collar (2); medial cortex septin ring (1)
Aspect: cellular component
Evidence codes: IEA electronic annotation

Genes annotated directly (1):
- aspD (septin CDC10): located in, IEA

Further genes annotated to more specific terms (3):
ANIA_03691, bimG, nap1
